# muscle cell development

Organism: Homo sapiens
Source: Harmonizome dataset GO Biological Process Annotations 2023
Set type: biological process
Association: gene-biological process associations from curated gene annotations
Measurement: association by literature curation

The process whose specific outcome is the progression of a muscle cell over time, from its formation to the mature structure. Muscle cell development does not include the steps involved in committing an unspecified cell to the muscle cell fate. (Gene Ontology, GO_0055001)

Genes (33):
- ACTN1 (actinin alpha 1)
- ACTN2 (actinin alpha 2)
- ACTN3 (actinin alpha 3)
- ACTN4 (actinin alpha 4)
- ALPK2 (alpha kinase 2)
- ALPK3 (alpha kinase 3)
- ANK2 (ankyrin 2)
- ASB2 (ankyrin repeat and SOCS box containing 2)
- BIN1 (bridging integrator 1)
- CAV3 (caveolin 3)
- CHRNB1 (cholinergic receptor nicotinic beta 1 subunit)
- CXADR (CXADR cell adhesion molecule)
- DMD (dystrophin)
- EFEMP2 (EGF-like fibulin extracellular matrix protein 2)
- ENG (endoglin)
- HES1 (hes family bHLH transcription factor 1)
- HEY2 (hes related family bHLH transcription factor with YRPW motif 2)
- IGF1 (insulin like growth factor 1)
- KDM1A (lysine demethylase 1A)
- LRRC10 (leucine rich repeat containing 10)
- LRRC27 (leucine rich repeat containing 27)
- MEGF10 (multiple EGF like domains 10)
- MYH11 (myosin heavy chain 11)
- MYH6 (myosin heavy chain 6)
- MYOD1 (myogenic differentiation 1)
- NKX2-5 (NK2 homeobox 5)
- RAMP2 (receptor activity modifying protein 2)
- SDC1 (syndecan 1)
- SGCZ (sarcoglycan zeta)
- SLC8A1 (solute carrier family 8 member A1)
- TCAP (titin-cap)
- TTN (titin)
- VEGFA (vascular endothelial growth factor A)

Link: http://amigo.geneontology.org/amigo/term/GO_0055001
